# WNT8B

Organism: Homo sapiens
Source: Enrichr library Enrichr Submissions TF-Gene Coocurrence
Set type: genes that most often occur with a transcription factor in gene lists submitted by users
Resource: http://amp.pharm.mssm.edu/Enrichr

Genes (299):
WNT2B, MEF2C, EDN1, PIPOX, WNT11, CCN2, LEF1, OLIG3, SHISA2, PMEPA1, WIPF3, RFX4, DDR2, GADD45G, WNT5B, PTP4A3, POLR2D, SORCS2, WNT3A, EPHA7, PCDHB16, WNT6, OTX1, SLC17A6, PKN1,
GLIS3, MKI67, GRIK2, CDH4, SFRP5, PRDM16, EPHA3, NEUROD1, CXCR4, GLI3, NPTX2, FGFR3, DUSP6, ASCL1, DACH1, WNT4, CCND1, EPHA8, CPA4, ADCY5, PLAGL1, TBR1, TOX3, GRM4, MLF2,
VSIG2, TRAF3, PDE1B, JUN, GAD1, EYA2, KCNMA1, ID3, ALPL, COL2A1, ALDH1A2, CCN1, PDE2A, MRTFA, BTG2, PAX6, FGF8, HOOK1, RGS4, TGFB2, COCH, DDIT4L, FOS, FGF9, RHBDL3,
SP8, CCND2, NRP1, ALDH1A1, TGM2, DLL1, FOXJ1, SFRP2, EPHA4, ANKS1B, ST8SIA2, SOX2, EGR3, GATA3, LGALS12, TINAGL1, HHAT, SGK3, HTR1D, SFMBT2, RSPO1, FBF1, DMKN, WNT7B, ANO3,
TAGLN, RXRG, LPL, C1QTNF1, PPP1R9A, CD4, KCNH3, FGFR1, FST, FOXA1, LHX2, CDH19, LMO2, FMO4, ABAT, CNR1, AFF3, PCDH8, HTR2C, SOX9, EGR2, NELL2, RYR1, LRP2, PELI2,
OSER1, RAP1GAP, FZD1, USP2, ZFHX3, ABTB3, DDN, LPAR1, DRD2, TNFRSF19, RET, IGFBP5, GDF15, ILDR2, LGALSL, EFNA5, KCNH4, RGS9, RARB, CACNA1E, NCOA3, MN1, CACNG4, LHFPL3, NKX21,
FZD5, PPP1R16B, IGF2, PTPRO, PTPN5, ZBTB7C, INHBA, EGR1, PXDN, NGFR, TTYH1, SOAT2, TESC, BMPR1B, PAX7, ZIC1, SMPD3, RPRM, MAPK4, DKK1, PRKCA, SNTG2, BMP7, PLPP3, ANKRD35,
CAMK2B, CELSR1, AURKB, TRPM2, WNT3, PENK, CAMK2N1, NPTX1, PLCB1, TNS1, GDNF, MYO5C, SLC6A2, SPP1, LOXL2, RGS18, PPP1R1B, PDE10A, ARPP21, NRN1, INSM1, RYR3, GFRA1, HOOK2, CYP21A2,
KCNJ4, EPHB1, RBFOX1, WNT7A, CACNA1C, MEIS2, FABP7, MOCOS, MYB, ADGRV1, ACTN2, WNT5A, GASK1B, PRG2, SCUBE3, CHEK2, SFRP1, TENM4, NGEF, SLC4A4, ITGA9, NTRK2, RASD2, EMX2, SYT2,
CSTB, CACNA1A, ESRRG, SLIT1, ERBB4, CDH6, S100G, WT1, SCN4B, ONECUT2, KLF4, SERPINB8, DHRS3, NR2F1, PTGS2, FADS1, LRIG1, ECEL1, DLGAP2, CACNA2D3, MYO3B, FZD9, ROBO3, ISL1, SMOC1,
SOX1, INA, BMP6, FANCA, NPPC, DDIT4, PTPRZ1, NPAS2, RSPO2, SORBS2, ACVR1C, OTX2, PLAT, CDKN1A, FZD10, ANKRD1, VIM, SULF1, CADPS2, BMP2, FEZF2, LGI1, BCL11B, ID4, CYP1B1,
CYP26A1, FGFR2, JAG1, NETO2, CRABP1, NR2F2, BHLHE40, CAMKV, ROR1, CHD6, NR5A1, TCF7L2, FZD2, FSTL4, PRKCB, ZIC4, NR5A2, NREP, ITPR1, MMP25, DLC1, PDZD2, CXCL10, LHX5
